Organism: Arabidopsis thaliana
Source: Gene Ontology annotations
Aspect: molecular function
Evidence codes: IBA biological aspect of ancestor; IEA electronic annotation

Genes annotated directly (2):
- AT3G11130: enables, IEA; IBA
- AT3G08530: enables, IEA; IBA

GO term: clathrin light chain binding
Binding to a clathrin light chain.
Identifier: GO:0032051
Parent terms: is a clathrin binding
